CRTC3 (human)
Homo sapiens, Enrichr library TRANSFAC and JASPAR PWMs

Set type: genes with a predicted binding motif of a transcription factor near the promoter
Resource: http://jaspar.genereg.net/html/DOWNLOAD/

Genes (1008):
ABCA10, ABCA13, ABCA5, ABCC12, ABCC9, ABCD3, ABCG1, ABRAXAS2, ACADL, ACOT8, ACR, ADAM10, ADAMDEC1, ADAMTS8, ADAT2, ADH7, ADIG, ADK, ADNP2, AGGF1, AGL, AKAP19, AKR1C1, AKR1C2, ALB,
ALDH1A3, ALDH3A1, ALKAL2, ALOX5AP, ALPK1, AMD1, AMELY, ANGPTL3, ANKRD26, ANKRD28, ANKRD36, ANKRD36B, ANKRD55, ANKS1B, ANXA1, ANXA13, AP2B1, APH1A, APOLD1, AR, ARB2A, ARHGAP17, ARHGEF28, ARHGEF35, ARHGEF38,
ARHGEF5, ARL2BP, ARLN, ARMH4, ARSB, ARSG, ART4, ASB3, ASB5, ATF2, ATF6, ATF7, ATG13, ATMIN, ATOH8, ATP12A, ATP13A3, ATP1A1, ATP5F1A, ATP6V0D2, ATP6V1C2, AURKB, B3GAT3, BAAT, BACE2,
BANK1, BANP, BCAR1, BCAR3, BCAS2, BCHE, BCL6, BHLHE22, BRS3, BRWD3, BSDC1, BTBD1, BTBD3, BTLA, BUB1B, C10orf120, C12orf42, C12orf43, C18orf63, C19orf47, C19orf48P, C1orf116, C1orf216, C1orf53, C1QTNF5,
C2orf78, C6orf89, C9orf57, C9orf85, CA10, CA2, CACNB2, CALD1, CAMKK2, CAP2, CAPNS2, CAPRIN2, CARD18, CASP6, CASR, CCAR1, CCDC17, CCDC170, CCDC68, CCDC7, CCDC91, CCER1, CCL23, CCL8, CCNB3,
CCNG2, CCNI, CCP110, CCR3, CCR5, CD1B, CD274, CD28, CD59, CD5L, CD69, CDC73, CDH13, CDH2, CDH5, CDKN1A, CDY1, CDY1B, CDY2A, CDY2B, CEACAM3, CEACAM6, CEBPE, CELF1, CEMP1,
CENPP, CENPQ, CEP89, CETN1, CETN3, CFAP210, CFAP263, CFAP276, CFAP47, CFDP1, CHADL, CHI3L1, CHODL, CIAO2A, CILK1, CIMIP2B, CIMIP6, CIT, CLCA1, CLDN14, CLDN20, CLEC12A, CLEC14A, CLEC5A, CMTM3,
CMTM8, CMTR2, CNGA1, CNN1, CNTLN, CNTN5, CNTRL, COG3, COL19A1, COL21A1, COL28A1, COL3A1, COL4A6, COL5A2, CORIN, COX15, CPD, CPEB3, CPNE8, CPQ, CPS1, CREM, CRH, CRNKL1, CRTAP,
CST9L, CTNNA2, CUL2, CXADR, CXCL1, CXCL8, CYB561A3, CYP24A1, CYP2C9, CYP4F11, CYP4F12, CYP4Z1, CZIB, DAPK1, DAZAP2, DBT, DCAF4L2, DCC, DCDC2, DCLK1, DCLRE1B, DCT, DCTN4, DDN, DDX47,
DDX5, DDX50, DEFB123, DENND2B, DEPDC7, DGKI, DHRS9, DHX32, DIAPH1, DISP1, DLG2, DLX2, DMBT1, DMD, DMTN, DMXL2, DNAAF1, DNAH11, DNAH6, DNAJB3P, DNAJC24, DNAJC30, DNASE2, DNASE2B, DNPH1,
DOCK1, DPP10, DRD3, DSPP, DTD2, DUSP19, DUSP5, DXO, DZANK1, EFCAB9, EGR4, EHBP1, EIF2B2, EIF2B5, ELOVL3, ELOVL5, ENPP4, ENTREP3, EOLA1, EPHA6, EPHB6, EPM2AIP1, EPS15, ERAP1, ERCC6L2,
ERLIN1, ESX1, ETS1, EXO1, EYS, FAM110A, FAM13B, FAM149A, FAM161A, FAM170A, FAM180A, FAM216A, FAM216B, FARSA, FAT3, FAU, FBXL17, FBXO11, FBXO34, FBXW7, FCHO1, FCRL5, FCRLA, FFAR3, FFAR4,
FGB, FGF14, FGFR2, FLG, FNBP1L, FOLR1, FOXA1, FREM1, FRG2, FRG2C, GAB4, GABARAPL2, GABPA, GABRA6, GAS2, GATAD1, GBP7, GDE1, GDF15, GFM2, GGNBP2, GGT6, GJB7, GK5, GLCCI1,
GLYR1, GMFG, GNG5, GNGT1, GOLGA6A, GOLGA6B, GOLGA6C, GOLGA6D, GOLGA6L1, GOLGA6L10, GOLGA6L6, GOLGA6L9, GOLPH3L, GP9, GPM6A, GPM6B, GPRIN3, GPX3, GRAMD2B, GRM8, GRWD1, GSN, GSPT2, GSTA5, GTSE1,
GUK1, H3C4, H4C16, HCAR2, HCAR3, HCCS, HDAC9, HDGFL1, HDHD2, HEPACAM2, HEPHL1, HIF3A, HINT2, HINT3, HLCS, HMCN1, HMMR, HNRNPH2, HORMAD1, HOXB4, HPCA, HPSE2, HRNR, HSD11B1, HSD17B12,
HSPA1B, HSPH1, HTR3A, HTR3C, IDNK, IDO2, IFI16, IFIT3, IFNA14, IFNA16, IFNA17, IFNA21, IFNA4, IFNA5, IFNA7, IFNA8, IFT74, IFT81, IFT88, IFTAP, IGF2R, IGSF11, IK, IL12RB2, IL13RA2,
IL17F, IL18R1, IL1RN, IL33R, ILK, INSL5, IPO5, IPO8, IRF2, ISG20L2, ITGB3, ITGB8, ITPR1, ITSN1, IZUMO2, JAGN1, KATNA1, KBTBD8, KCNE1, KCNH6, KCTD1, KCTD18, KDM4D, KIAA0513, KIF4B,
KLHDC7A, KLHL11, KLHL13, KLHL34, KLRC1, KLRC2, KLRC3, KLRC4, KPRP, KRAS, KRT34, KRT76, KRT86, KRTAP1-1, KRTAP11-1, KRTAP24-1, KRTAP5-9, KRTAP9-4, KRTAP9-8, KRTAP9-9, KSR2, L1TD1, LACC1, LAGE3, LAMTOR1,
LARP6, LBR, LCE3D, LCLAT1, LCMT2, LDLRAD2, LGALS3BP, LGI1, LGI3, LHX8, LILRA5, LIMA1, LIMK2, LIN28B, LINC02909, LMBRD1, LMO7, LOC100127983, LOC100132396, LOC100288255, LOC388630, LRCH2, LRGUK, LRIG2, LRP11,
LRP1B, LRRC23, LRRC28, LRRC37B, LRRC4C, LRRC66, LRRC75A, LRRC8B, LRRIQ1, LRRIQ3, LRRTM4, LRTM3, LY96, LYRM9, M1AP, MACC1, MAGEA9, MAGEA9B, MAGED4, MAGED4B, MAGEH1, MALT1, MAN1B1, MAP2, MAP3K14,
MAP3K4, MAP3K7, MAP4, MAPT, MARCKS, MAST4, MATCAP2, MATN3, MB21D2, MBD2, MCF2L, MDGA2, MED30, MED4, MEF2C, MEIG1, MELTF, METTL21C, MFAP4, MFRP, MFSD2A, MGAT4B, MGST1, MGST2, MID1,
MIER1, MINDY1, MKLN1, MKS1, MMADHC, MMP9, MPPE1, MRPL22, MRPL27, MRPL55, MRPS21, MS4A4A, MS4A7, MSL3, MTERF4, MTFR2, MTMR1, MTNAP1, MTRNR2L3, MTX2, MUC13, MUC7, MYBL2, MYEF2, MYG1,
MYL1, MYO1B, MYOZ2, NAP1L1, NARF, NAT1, NBPF15, NBR1, NCK2, NDP, NDRG4, NDUFB10, NDUFB4, NEB, NEMF, NENF, NFE2L1, NFIA, NFKBIZ, NLGN3, NLGN4Y, NLRP9, NOL8, NOTCH2, NOTCH2NLA,
NOXRED1, NPHP4, NPTN, NPY1R, NR3C1, NRDE2, NRG1, NRN1, NRP2, NT5DC1, NUAK1, NUBPL, NUP205, NUP58, OAZ3, OCM, ODAD2, OLFML2B, OMA1, OPN5, OR11H2, OR2B3, OR2L2, OR2S2, OR4C13,
OR51E2, OR51I2, OR51Q1, OR52L1, OR52N5, OR5B12, OR5B2, ORC4, OTC, OTOA, OTUD6A, PABPC4, PADI1, PALLD, PALS1, PASK, PATE1, PCDH11X, PCDH15, PCED1B, PCNX4, PDCD1LG2, PDCL2, PDE4DIP, PDE6H,
PDIK1L, PDILT, PEAK1, PEG10, PEMT, PEPD, PER1, PFKFB3, PGAP3, PGBD1, PGCKA1, PHF12, PHF5A, PHGDH, PHOSPHO2, PHOSPHO2-KLHL23, PI4K2B, PIGB, PIGK, PIK3C2G, PIK3CG, PILRA, PIWIL2, PJA2, PJVK,
PKD1L1, PKNOX2, PLA2G7, PLA2R1, PLCXD2, PLD1, PLD6, PLEK2, PLEKHF1, PLEKHG5, PLET1, PLOD2, PLS3, PLXNB3, PM20D1, PMP2, PMS1, PNMA5, POC5, POF1B, POGK, POLG2, POLR1H, POTEA, PPEF2,
PPM1F, PPP1R12B, PPP1R2, PPP1R36, PPP1R3A, PPP1R7, PPP4R2, PPP4R4, PRADC1, PRAMEF16, PRAMEF17, PRB1, PRB2, PRDX2, PRDX6, PRH1, PRH2, PRL, PRMT1, PROCR, PROSER2, PRPF18, PRR15, PRR29, PRRC2C,
PRRG1, PRUNE2, PSMA5, PSMC1, PSMD2, PSME4, PTCH1, PTH2R, PTK2B, PTPRR, R3HCC1, R3HDM2, RAB11A, RAB17, RAB21, RAB38, RAB40AL, RABEPK, RALGAPA1, RAPGEF5, RASSF4, RASSF8, RBM33, RBP1, RBPJ,
RDH14, RELCH, REX1BD, RFFL, RFX8, RGS1, RGS12, RGS16, RGS18, RGS7, RICTOR, RIMS1, RIPOR3, RLBP1, RNASEL, RNF111, RNF112, RNF43, RNF44, ROBO1, RPA3, RPAIN, RPGR, RPL14, RPL32,
RPL34, RPL37, RPL9, RPN2, RPS29, RPS6, RPS6KB2, RPTN, RRBP1, RRP8, RSL24D1, RSPRY1, RTN4, RUNDC3B, RUNX1T1, SAMSN1, SAXO2, SAXO4, SCGB1D1, SCGB1D4, SCGB3A2, SCMH1, SCML4, SCN3B, SCNN1B,
SDF4, SEC14L1, SEM1, SEMA3C, SENP8, SERPINB7, SETD7, SGCG, SGMS2, SH2D1B, SHFL, SIGLEC6, SIL1, SIPA1L3, SIVA1, SLC17A1, SLC25A11, SLC25A21, SLC25A43, SLC25A45, SLC28A1, SLC35G1, SLC39A14, SLC39A9, SLC4A4,
SLC4A5, SLC51B, SLC7A14, SLC8A3, SLCO1B1, SLITRK2, SMARCC1, SMOX, SMR3A, SNAPC1, SNCAIP, SND1, SNRPN, SNX1, SNX30, SOCS6, SOCS7, SOX14, SP100, SPACA1, SPAG9, SPAM1, SPANXN2, SPART, SPATA18,
SPATA19, SPATA4, SPATA6L, SPDYA, SPDYE4, SPHAR, SPIN2B, SPON1, SPTY2D1, SRARP, SRBD1, SRCIN1, SRD5A1, SRF, SRM, SRPX2, SRY, SST, SSX7, ST3GAL6, ST6GALNAC4, STARD4, STIL, STX12, STYK1,
SUMF2, SYCP2L, SYN3, SZRD1, SZT2, TACC2, TADA2A, TANGO2, TAOK2, TAPBPL, TAPT1, TAS2R38, TBC1D3, TBC1D31, TBC1D3F, TBC1D8B, TCEAL7, TCN2, TCP11L2, TEKTIP1, TFAM, THUMPD2, TIFAB, TIMELESS, TLK1,
TLR4, TLR5, TM2D1, TM2D3, TM4SF20, TMEM14B, TMEM161B, TMEM182, TMEM198, TMEM229A, TMEM255A, TMEM35A, TMEM63A, TMEM63C, TMPRSS11F, TMPRSS15, TMSB15A, TMUB1, TNFSF15, TNIP1, TNS4, TPGS2, TPM3, TPP2, TPPP,
TRAPPC8, TRDN, TRIM42, TRPC3, TRPM3, TSHZ2, TSLIG3C, TSPYL1, TSPYL6, TTC23, TTC24, TTC29, TTC31, TTC32, TTC39C, TTC7A, TTK, TUBA1A, UACA, UBA6, UBAP1, UBE2A, UBE2H, UBE2U, UBQLNL,
UCK2, UGDH, UGT1A6, UGT2A1, UGT2B10, UGT2B11, UGT8, UPK3A, UQCR11, UQCRC1, URB1, URGCP, URGCP-MRPS24, USH2A, USP16, USP47, USP6, VCF1, VCX, VCX3A, VCX3B, VGLL3, VNN2, VOPP1, VRK1,
WBP2NL, WDR13, WDR62, WDR73, WDR77, WFDC13, WFIKKN2, WNT16, WNT2B, WRN, WWTR1, XCR1, XKR3, XKR9, XPO4, XTBD1, YPEL4, YTHDF3, ZBTB14, ZBTB16, ZBTB18, ZBTB20, ZC3H14, ZC3HAV1, ZC4H2,
ZCWPW2, ZDHHC1, ZDHHC8, ZFAND5, ZFX, ZIC3, ZIC5, ZNF143, ZNF195, ZNF2, ZNF232, ZNF24, ZNF286A, ZNF286B, ZNF326, ZNF331, ZNF347, ZNF385B, ZNF415, ZNF470, ZNF503, ZNF510, ZNF519, ZNF536, ZNF585B,
ZNF649, ZNF780A, ZNF821, ZNF839, ZNG1B, ZSCAN29, ZSWIM2, ZSWIM7
